Gene set: regulation of myeloid leukocyte differentiation
Species: Homo sapiens
Database: Harmonizome dataset GO Biological Process Annotations 2023
Description: Any process that modulates the frequency, rate, or extent of myeloid leukocyte differentiation. (Gene Ontology, GO_0002761)
Link: http://amigo.geneontology.org/amigo/term/GO_0002761
Set type: biological process
Association: gene-biological process associations from curated gene annotations
Measurement: association by literature curation

Genes (8):
BGLAP, CAMK4, CEBPB, FOXP1, IRF7, MTOR, PRXL2A, UBASH3B
